# post-golgi vesicle-mediated transport

Organism: Homo sapiens
Source: Harmonizome dataset GO Biological Process Annotations 2015
Set type: biological process

The directed movement of substances from the Golgi to other parts of the cell, including organelles and the plasma membrane, mediated by small transport vesicles. (Gene Ontology, GO_0006892)

Genes (97):
AMN, ANK3, ANKFY1, AP1B1, AP1G1, AP1M1, AP1M2, AP1S1, AP1S2, AP1S3, AP2A1, AP3B2, AP4M1, ARF1, ARFGEF2, ARFRP1, ARL3, ARRB1, BBS1, BBS2, BLOC1S1, BLOC1S3, BLOC1S4, BLOC1S6, BLZF1,
CCDC22, CCDC93, CHIC2, CLINT1, CLTA, CLTC, COMMD1, DNAJC6, DNM2, DOP1B, DTNBP1, EPS15, EXOC2, EXOC5, FTH1, FTL, GBF1, GCC2, GOLGA4, GOLGA7, GOLPH3, GOPC, GOSR2, HSPA8, KIF13A,
KIF16B, KLHL20, KRT18, LAMP1, LLGL1, MACF1, MON2, MYO1B, MYO5A, NAPA, NSF, OPTN, OSBPL5, PUM1, RAB10, RAB14, RAB26, RAB31, RAB34, RBSN, RP2, SCAMP1, SCAMP2, SCAMP3, SCFD1,
SH3D19, SH3GL2, SLC30A6, SNAP23, SORL1, SORT1, SPTBN1, STEAP2, STX4, SYS1, TXNDC5, VAMP2, VAMP3, VAMP4, VAMP5, VAMP7, VAMP8, VPS13A, VPS35L, VPS54, VTI1A, VTI1B

Link: http://amigo.geneontology.org/amigo/term/GO:0006892
